detection of calcium ion (GO:0005513)
Mus musculus, miEAA, GO Annotations indirect mature

microRNAs (24):
- mmu-let-7b-5p
- mmu-miR-133a-3p
- mmu-miR-17-5p
- mmu-miR-185-5p
- mmu-miR-1943-5p
- mmu-miR-19b-3p
- mmu-miR-1a-3p
- mmu-miR-24-3p
- mmu-miR-301b-3p
- mmu-miR-324-3p
- mmu-miR-335-3p
- mmu-miR-344d-3p
- mmu-miR-344e-3p
- mmu-miR-3470a
- mmu-miR-3473a
- mmu-miR-34a-5p
- mmu-miR-34b-5p
- mmu-miR-374c-5p
- mmu-miR-410-3p
- mmu-miR-425-5p
- mmu-miR-758-3p
- mmu-miR-7b-5p
- mmu-miR-882
- mmu-miR-883b-5p
